Organism: Homo sapiens
Source: Gene Ontology annotations
Aspect: molecular function
Evidence codes: EXP inferred from experiment; IBA biological aspect of ancestor; IDA direct assay; IEA electronic annotation; TAS traceable author statement

Genes annotated directly (4):
- FARS2 (phenylalanyl-tRNA synthetase 2, mitochondrial): enables, IDA PMID:10329163; EXP PMID:19549855; EXP PMID:22833457; TAS; 2 more
- LRRC47 (leucine rich repeat containing 47): enables, IEA
- FARSA (phenylalanyl-tRNA synthetase subunit alpha): enables, IDA PMID:20223217; TAS PMID:9177188; IEA; IBA
- FARSB (phenylalanyl-tRNA synthetase subunit beta): enables, TAS PMID:10049785; IDA PMID:20223217; IEA

Complexes and other annotated entities (1):
- Phenylalanyl-tRNA synthetase complex: enables, IDA PMID:20223217

GO term: phenylalanine-tRNA ligase activity
Catalysis of the reaction: ATP + L-phenylalanine + tRNA(Phe) = AMP + diphosphate + L-phenylalanyl-tRNA(Phe).
Identifier: GO:0004826
Synonyms: phenylalanyl-tRNA synthetase activity
Parent terms: is a aminoacyl-tRNA ligase activity
